Organism: Homo sapiens
Source: Rat Genome Database disease ontology annotations
Further genes annotated only to more specific terms: 517
Evidence codes: EXP inferred from experiment; IAGP association of genotype and phenotype; IDA direct assay; IEP expression pattern; ISO sequence orthology

Genes annotated directly (84):
- NAMPT (nicotinamide phosphoribosyltransferase): treatment, ISO PMID:25594614
- CYBA (cytochrome b-245 alpha chain): EXP from CTD PMID:23325087
- APOE (apolipoprotein E): EXP from CTD PMID:20842518
- PPARG (peroxisome proliferator activated receptor gamma): EXP from CTD PMID:28182703
- AMER1 (APC membrane recruitment protein 1): IAGP from ClinVar PMID:19079258
- MEFV (MEFV innate immunity regulator, pyrin): IAGP from ClinVar PMID:10090880
- KDM1A (lysine demethylase 1A): IAGP from ClinVar PMID:25741868
- ADAM10 (ADAM metallopeptidase domain 10): EXP from CTD PMID:32715474
- PNPO (pyridoxamine 5'-phosphate oxidase): IAGP from ClinVar PMID:19759001
- TLR4 (toll like receptor 4): EXP from CTD PMID:27585667; ISO PMID:16177646
- EDN1 (endothelin 1): EXP from CTD PMID:7967349 | onset, ISO PMID:20888384
- IFNG (interferon gamma): EXP from CTD PMID:3091246
- SERPINF1 (serpin family F member 1): IEP PMID:16828495
- COL4A4 (collagen type IV alpha 4 chain): IAGP from ClinVar PMID:25741868
- SPP1 (secreted phosphoprotein 1): IEP PMID:21034455
- PAX2 (paired box 2): IAGP from ClinVar PMID:20221250
- AGXT (alanine--glyoxylate aminotransferase): IAGP from ClinVar PMID:25741868
- IDH2 (isocitrate dehydrogenase (NADP(+)) 2): EXP from CTD PMID:27469509
- SLC22A2 (solute carrier family 22 member 2): ISO PMID:21167265
- FRA10AC1 (FRA10A associated CGG repeat 1): IAGP from ClinVar PMID:25741868
- COQ8B (coenzyme Q8B): IAGP from ClinVar PMID:25741868
- PARP1 (poly(ADP-ribose) polymerase 1): ISO PMID:19833176
- ACE (angiotensin I converting enzyme): EXP from CTD PMID:9259580
- MT1A (metallothionein 1A): ISO PMID:16226777
- NPHP4 (nephrocystin 4): IAGP from ClinVar PMID:25741868
- DYNC2H1 (dynein cytoplasmic 2 heavy chain 1): IAGP from ClinVar PMID:23339108
- PHEX (phosphate regulating endopeptidase X-linked): ISO PMID:14693675
- RHCG (Rh family C glycoprotein): ISO PMID:17652373
- INS (insulin): EXP from CTD PMID:8606734
- PPARGC1A (PPARG coactivator 1 alpha): ISO PMID:22076434
- REN (renin): IAGP from ClinVar; ISO PMID:28533331
- MME (membrane metalloendopeptidase): EXP from CTD PMID:10485324
- TLR2 (toll like receptor 2): ISO PMID:16177646
- GFER (growth factor, augmenter of liver regeneration): treatment, IDA PMID:18929838
- CFTR (CF transmembrane conductance regulator): IAGP from ClinVar PMID:12955726; IAGP from ClinVar PMID:16199547
- ERCC1 (ERCC excision repair 1, endonuclease non-catalytic subunit): treatment, IAGP PMID:19786980
- BICC1 (BicC family RNA binding protein 1): IAGP from ClinVar PMID:25741868
- LAMB2 (laminin subunit beta 2): IAGP from ClinVar PMID:25741868
- DRD1 (dopamine receptor D1): IAGP PMID:19675531
- PTPN11 (protein tyrosine phosphatase non-receptor type 11): IAGP from ClinVar PMID:11704759
- PKHD1 (PKHD1 ciliary IPT domain containing fibrocystin/polyductin): IAGP from ClinVar PMID:15698423; IAGP from ClinVar PMID:25741868
- TNFRSF1B (TNF receptor superfamily member 1B): severity, IEP PMID:9650354
- FAN1 (FANCD2 and FANCI associated nuclease 1): IAGP from ClinVar PMID:25741868
- IFNA2 (interferon alpha 2): EXP from CTD PMID:3597002
- ACMSD (aminocarboxymuconate semialdehyde decarboxylase): ISO PMID:10966936
- LEPR (leptin receptor): EXP from CTD PMID:29988851
- CD80 (CD80 molecule): ISO PMID:16893502
- POC1A (POC1 centriolar protein A): IAGP from ClinVar PMID:25741868
- COL4A5 (collagen type IV alpha 5 chain): IAGP from ClinVar PMID:10094548
- KL (klotho): ISO PMID:10892340
- NOX4 (NADPH oxidase 4): EXP from CTD PMID:23325087
- HNF1B (HNF1 homeobox B): IAGP from ClinVar PMID:25741868
- ASXL3 (ASXL transcriptional regulator 3): IAGP from ClinVar PMID:25741868
- TMEM67 (transmembrane protein 67): IAGP from ClinVar PMID:19466712; IAGP from ClinVar PMID:25741868
- INVS (inversin): IAGP from ClinVar PMID:25741868
- IL1B (interleukin 1 beta): ISO PMID:20722564; ISO PMID:21907489
- INF2 (inverted formin 2): IAGP from ClinVar PMID:20023659
- MTHFR (methylenetetrahydrofolate reductase): IAGP PMID:20433440
- CEP290 (centrosomal protein 290): IAGP from ClinVar PMID:16682970; IAGP from ClinVar PMID:16909394
- AMBP (alpha-1-microglobulin/bikunin precursor): IEP PMID:18046670
- TBXA2R (thromboxane A2 receptor): treatment, ISO PMID:9893136
- PKD1 (polycystin 1, transient receptor potential channel interacting): IAGP from ClinVar; IAGP from ClinVar PMID:17574468; IAGP from ClinVar PMID:17582161
- MT1F (metallothionein 1F): ISO PMID:16226777
- XDH (xanthine dehydrogenase): ISO PMID:19667249; ISO PMID:23024809 | treatment, ISO PMID:23137955
- SLCO4C1 (solute carrier organic anion transporter family member 4C1): ISO PMID:14993604
- UMOD (uromodulin): IAGP from ClinVar; IAGP from ClinVar PMID:22237754; IAGP from ClinVar PMID:25741868
- CRP (C-reactive protein): severity, IEP PMID:20710104
- AGT (angiotensinogen): EXP from CTD PMID:9259580
- CYP24A1 (cytochrome P450 family 24 subfamily A member 1): EXP from CTD PMID:8164439
- NPHS1 (NPHS1 adhesion molecule, nephrin): severity, ISO PMID:18346151
- OFD1 (OFD1 centriole and centriolar satellite protein): IAGP from ClinVar PMID:16783569; IAGP from ClinVar PMID:25741868
- MT2A (metallothionein 2A): ISO PMID:16226777
- HIF1A (hypoxia inducible factor 1 subunit alpha): ISO PMID:15583217
- HSD17B10 (hydroxysteroid 17-beta dehydrogenase 10): IAGP from ClinVar PMID:25741868
- SBDS (SBDS ribosome maturation factor): IAGP from ClinVar PMID:12496757
- GATM (glycine amidinotransferase): IAGP from ClinVar PMID:25741868
- GSTK1 (glutathione S-transferase kappa 1): treatment, ISO PMID:28362355
- NOTCH2 (notch receptor 2): EXP from CTD PMID:32715474
- NEK8 (NIMA related kinase 8): IAGP from ClinVar PMID:25741868
- TSC1 (TSC complex subunit 1): IAGP from ClinVar PMID:10227394
- EPO (erythropoietin): EXP from CTD PMID:22013135
- GRP (gastrin releasing peptide): IEP PMID:30146822
- CACNA1H (calcium voltage-gated channel subunit alpha1 H): IAGP from ClinVar PMID:25741868
- COL4A6 (collagen type IV alpha 6 chain): IAGP from ClinVar PMID:23714752

Genes annotated directly: IAGP from ClinVar (10):
- CD46 (CD46 molecule)
- CFI (complement factor I)
- COL4A1 (collagen type IV alpha 1 chain)
- CUBN (cubilin)
- FOXD2 (forkhead box D2)
- KCNA1 (potassium voltage-gated channel subfamily A member 1)
- LAMA5 (laminin subunit alpha 5)
- PKD2 (polycystin 2, transient receptor potential cation channel)
- SCARB2 (scavenger receptor class B member 2)
- SLC30A9 (solute carrier family 30 member 9)

Disease: kidney failure
A kidney disease characterized by the failure of the kidneys to adequately filter waste products from the blood.
Identifier: DOID:1074
Synonyms: kidney failures; kidney insufficiency; renal failure; renal failures; renal insufficiency; renal unsufficiency
Parent terms: is a kidney disease
Child terms with annotated genes: ARC syndrome (3); autosomal dominant tubulointerstitial kidney disease 4 (1); renal coloboma syndrome (1); progressive myoclonus epilepsy 4 (2); X-linked nephrolithiasis type I (1); acute kidney failure (345); uremia (83); chronic kidney disease (296); HUPRA Syndrome (2); Cardio-Renal Syndrome (3)
